Organism: Arabidopsis thaliana
Source: Gene Ontology annotations
Aspect: biological process
Evidence codes: IBA biological aspect of ancestor; IDA direct assay; IEA electronic annotation; IGI genetic interaction; IMP mutant phenotype

Genes annotated directly (7):
- VTC2 (GDP-L-galactose phosphorylase 1): acts upstream of or within, IGI with DHAR1, DHAR2, VTC2, DHAR3 PMID:32205453
- ACYB-2 (Cytochrome b561/ferric reductase transmembrane protein family): involved in, IDA PMID:36806214
- DHAR1 (dehydroascorbate reductase): acts upstream of or within, IGI with DHAR1, DHAR2, VTC2, DHAR3 PMID:32205453 | involved in, IEA
- AT2G40860 (protein kinase family protein / protein phosphatase 2C (PP2C) family protein): acts upstream of or within, IMP PMID:10655235
- DHAR2 (dehydroascorbate reductase 2): acts upstream of or within, IGI with DHAR1, DHAR2, VTC2, DHAR3 PMID:32205453 | involved in, IEA
- DHAR3 (dehydroascorbate reductase 1): acts upstream of or within, IGI with DHAR1, DHAR2, VTC2, DHAR3 PMID:32205453 | involved in, IEA
- CYB-1 (cytochrome B561-1): acts upstream of or within, IDA PMID:24449903 | involved in, IBA

Further genes annotated to more specific terms (19):
GulLO1, GulLO6, GLDH, MIOX4, GulLO7, AT5G36270, GulLO2, CYT1, GulLO5, GulLO4, DIN9, GulLO3, VTC4, AT1G19550, AT5G21100, GME, AT4G33670, VTC5, PMM

GO term: L-ascorbic acid metabolic process
The chemical reactions and pathways involving L-ascorbic acid, (2R)-2-[(1S)-1,2-dihydroxyethyl]-4-hydroxy-5-oxo-2,5-dihydrofuran-3-olate; L-ascorbic acid is vitamin C and has co-factor and anti-oxidant activities in many species.
Identifier: GO:0019852
Synonyms: ascorbate metabolic process; ascorbate metabolism; L-ascorbic acid metabolism; vitamin C metabolic process; vitamin C metabolism
Parent terms: is a monosaccharide metabolic process; is a carboxylic acid metabolic process; is a lactone metabolic process
Child terms with annotated genes: L-ascorbic acid biosynthetic process (17); L-ascorbic acid catabolic process (1); ascorbate glutathione cycle (5)
